GO0033598 mammary gland epithelial cell proliferation
Mus musculus, miEAA, miRWalk GO mature

microRNAs (14):
mmu-let-7b-5p, mmu-miR-122-5p, mmu-miR-136-5p, mmu-miR-146a-5p, mmu-miR-155-5p, mmu-miR-15a-5p, mmu-miR-16-5p, mmu-miR-181a-5p, mmu-miR-195a-5p, mmu-miR-206-3p, mmu-miR-340-5p, mmu-miR-362-5p, mmu-miR-449a-5p, mmu-miR-758-3p
